Gene set: Cutis verticis gyrata
Species: Homo sapiens
Database: Enrichr library Rare Diseases AutoRIF ARCHS4 Predictions
Set type: genes associated with a disease
Resource: https://amp.pharm.mssm.edu/geneshot/

Genes (200):
ABLIM1, ACSM2B, ACSM5, ADD3, ADH1A, AFF1, AFF4, AFM, AGXT2, AHCTF1, AKAP13, ANAPC1, ANGPTL3, ANKRD17, ANO6, AQP1, AQP2, ARFGEF2, ARG1, ARHGEF12, ATP11B, ATP8A1, BHMT, BIRC6, BLTP1,
C1orf115, C4BPA, C6, C8A, C8B, CD2AP, CDH16, CEP350, CGNL1, CLCNKA, CNOT1, COBL, COBLL1, CPB2, CYP2C8, CYP2C9, CYP4A11, DCAF8, DDI2, DDX17, DENND11, DICER1, DIP2B, DMXL1, DOCK9,
DPYS, EFCAB14, ELK4, ENTPD5, EP300, ERBIN, ESYT2, F9, FGB, GLUD1, GLYAT, GLYATL1, GTF2I, GYS2, HAO2, HAPSTR1, HECTD1, HECTD4, HELZ, HERC1, HERC2, HERC2P2, HGD, HIPK2, HNRNPU,
HP, HP1BP3, HPX, HSD17B6, HTT, HUWE1, ICE1, INHBC, ITIH1, ITIH4, ITPR2, JMY, KAT6A, KCNJ1, KDM3B, KMT2A, KMT2C, KNG1, LMTK2, LNPEP, LRBA, MACF1, MAOB, MAT1A, MBL2,
MBNL1, MBNL2, MDN1, MED13, MED13L, MFAP3L, MPRIP, MST1L, MT-ND2, MTOR, MTURN, MTUS1, MYCBP2, NAT2, NAT8, NFAT5, NFATC3, NLK, NR2C2, NSD1, NUFIP2, NUMA1, NUP153, NUP98, OGT,
ORM2, OSBP, PAH, PANK3, PCK1, PCM1, PCNX1, PCSK6, PDS5A, PER3, PI4KA, PIK3R1, PITPNM2, PKHD1, PKP4, PLG, PPP3R1, PRKCB, PRKDC, PRPF8, RALGAPA2, RALGAPB, RANBP2, RAP1GAP, RAPGEF5,
RMND5A, RNF169, SEC16B, SECISBP2L, SF3B1, SFPQ, SIK3, SIN3A, SLC12A1, SLC22A7, SLC2A2, SLC34A1, SLK, SMARCA2, SMG1, SP1, SPEN, SPTAN1, SPTBN1, SRRM2, STRN, SYNE2, TAB3, TACC1, TASOR2,
TCF20, TJP1, TMEM63A, TPR, TRAPPC10, TRIP12, TRRAP, UBR4, UGT2B7, UMOD, USP24, USP34, UTRN, VPS13A, VPS13C, VPS13D, VTN, VWA8, WAPL, WDFY3, WDR26, WNK1, XK, ZC3H11A, ZNF365
